Bicuspid aortic valve
Homo sapiens, Enrichr library DisGeNET

Set type: genes associated with a disease
Resource: https://www.disgenet.org

Genes (50):
- ABCC9 (ATP binding cassette subfamily C member 9)
- ACAN (aggrecan)
- ACE2 (angiotensin converting enzyme 2)
- ACTA2 (actin alpha 2, smooth muscle)
- ACTB (actin beta)
- ARHGAP31 (Rho GTPase activating protein 31)
- AXIN1 (axin 1)
- B3GALT6 (beta-1,3-galactosyltransferase 6)
- B3GAT3 (beta-1,3-glucuronyltransferase 3)
- BCOR (BCL6 corepressor)
- CBL (Cbl proto-oncogene)
- CCNQ (cyclin Q)
- CHST3 (carbohydrate sulfotransferase 3)
- DSG1 (desmoglein 1)
- DSP (desmoplakin)
- EGFR (epidermal growth factor receptor)
- ELN (elastin)
- ENG (endoglin)
- ENPP1 (ectonucleotide pyrophosphatase/phosphodiesterase 1)
- FBN2 (fibrillin 2)
- FGF8 (fibroblast growth factor 8)
- FLNA (filamin A)
- FN1 (fibronectin 1)
- GATA5 (GATA binding protein 5)
- GATA6 (GATA binding protein 6)
- IFT122 (intraflagellar transport 122)
- KANSL1 (KAT8 regulatory NSL complex subunit 1)
- LOX (lysyl oxidase)
- LTBP3 (latent transforming growth factor beta binding protein 3)
- MAP3K7 (mitogen-activated protein kinase kinase kinase 7)
- MATR3 (matrin 3)
- MCTP2 (multiple C2 and transmembrane domain containing 2)
- MIR195 (microRNA 195)
- MLXIPL (MLX interacting protein like)
- MMP9 (matrix metallopeptidase 9)
- MYH11 (myosin heavy chain 11)
- NAA10 (N-alpha-acetyltransferase 10, NatA catalytic subunit)
- NKX2-5 (NK2 homeobox 5)
- NOTCH1 (notch receptor 1)
- PDIA2 (protein disulfide isomerase family A member 2)
- PLOD1 (procollagen-lysine,2-oxoglutarate 5-dioxygenase 1)
- RPL26 (ribosomal protein L26)
- SMAD6 (SMAD family member 6)
- SNIP1 (Smad nuclear interacting protein 1)
- TAB2 (TGF-beta activated kinase 1 (MAP3K7) binding protein 2)
- TEX26 (testis expressed 26)
- TGFB1 (transforming growth factor beta 1)
- TGFBR1 (transforming growth factor beta receptor 1)
- TGFBR2 (transforming growth factor beta receptor 2)
- VEGFA (vascular endothelial growth factor A)
